outer dynein arm
Macaca mulatta, Gene Ontology annotations

Outer arm structure present on the outer doublet microtubules of ciliary and flagellar axonemes. Outer dynein arms contain 2-3 heavy chains, two or more intermediate chains and a cluster of 4-8 light chains. Inner and outer dynein arms have different functions in the generation of microtubule-based motility.

Identifier: GO:0036157
Synonyms: outer dynein arm complex
Parent terms: is a axonemal dynein complex
Aspect: cellular component
Evidence codes: IBA biological aspect of ancestor; IEA electronic annotation

Genes annotated directly (4):
- DNAH5 (dynein axonemal heavy chain 5): part of, IBA; IEA
- DNAH8 (dynein axonemal heavy chain 8): part of, IBA
- DNAI1 (dynein axonemal intermediate chain 1): part of, IBA; IEA
- DNAI2 (dynein axonemal intermediate chain 2): part of, IBA; IEA

Genes annotated directly: part of, IEA (4):
DNAAF19, DNAH9, DYNC1I2, NME8
